# abnormal circulating iron level

Organism: Mus musculus
Source: Mouse Genome Informatics, Mammalian Phenotype annotations of single-gene genotypes

anomalous blood concentration of the metallic element that normally occurs in the heme of hemoglobin, myoglobin, transferrin, ferritin, and iron-containing porphyrins; it is an essential component of enzymes such as catalase, peroxidase, and various cytochromes

Genes whose perturbation gives this phenotype (6):
- Ftl1 (ferritin light polypeptide 1): Ftl1<em1(IMPC)Rbrc>/Ftl1<em1(IMPC)Rbrc>
- Ttc7 (tetratricopeptide repeat domain 7): Ttc7<fsn>/Ttc7<fsn> PMID:15155459
- Hamp (hepcidin antimicrobial peptide): Hamp<tm1Svl>/Hamp<tm1Svl> PMID:16574947
- Pdyn (prodynorphin): Pdyn<em1(IMPC)Rbrc>/Pdyn<em1(IMPC)Rbrc>
- Cckbr (cholecystokinin B receptor): Cckbr<tm1Tom>/Cckbr<tm1Tom> PMID:18755804
- Ndfip2 (Nedd4 family interacting protein 2): Ndfip2<tm1a(EUCOMM)Hmgu>/Ndfip2<tm1a(EUCOMM)Hmgu> PMID:27048792

Further genes annotated to more specific terms (163):
1700123O20Rik, Abca7, Abcg8, Acsf3, Adad1, Agl, Anxa1, Ap2a2, Ap4m1, Apbb1ip, Apoo, Asxl1, Atp4a, Bach2, Bhlhe40, Bmp6, Bola2, Btbd9, Bzw2, Cand2, Cblif, Ccnd2, Cenpo, Chn1, Clpp,
Cmpk1, Cp, Ctsa, Cyb561, Cyp19a1, Cyp7a1, Cyth4, Dip2a, Dpp9, Duoxa2, Epg5, Erfe, Ergic2, Exoc3l2, Exoc6, Faah, Faf1, Fam217b, Fancd2, Fbxo11, Fbxo7, Fnip1, Fnip2, Fto, Gast,
Gimap6, Gmds, Gnao1, Gpr146, Gprin1, Gria1, Gt(ROSA)26Sor, Hamp2, Hbs1l, Heph, Hexb, Hfe, Hjv, Hmox1, Hnf4a, Il10, Ipo11, Itsn1, Jak2, Jmjd8, Kcne2, Krt9, Lcn2, Ldlr, Lepr,
Lonp1, Lrp1b, Lrrk1, Ltbp1, Ltf, Macroh2a2, Man2a1, Mfsd2b, Myl4, Mzb1, Naaa, Ncf2, Ndufa1, Nek11, Nek9, Neurl2, Nherf1, Nptn, Nr0b1, Nub1, Odf1, Ogfod1, Otp, Parvb, Pcsk2,
Pde10a, Pepd, Pitx3, Pkp4, Plcz1, Polr2h, Prkab1, Prkcz, Prom2, Prrg2, Ptprd, Rad1, Rap2b, Rhag, Rhbg, Rhd, Rhot2, Rida, Rin3, Rln3, Rps6kl1, Sema3f, Sgsm1, Sidt2, Slc1a1,
Slc29a3, Slc30a10, Slc38a10, Slc40a1, Slc46a1, Slc46a3, Slc7a2, Smoc1, Spta1, Sptb, Sptssb, Sst, Susd6, Tamm41, Tcirg1, Tet1, Tfr2, Tfrc, Tm6sf2, Tmed3, Tmprss6, Tnip1, Tpo, Tppp, Trf,
Trim56, Tspan17, Ube3c, Umod, Wdr27, Wdr36, Wdr45, Wee2, Ywhab, Zfp69, Zfp961, Zfyve28, Zwilch

Identifier: MP:0004152
Parent terms: is a abnormal iron level; is a abnormal circulating mineral level
Child terms with annotated genes: decreased circulating iron level (78); increased circulating iron level (91)
